# Srf (serum response factor) (part 1 of 5)

Organism: Mus musculus
Source: UniBind robust binding sites
Method: ChIP-seq peaks with a well-placed motif match, within 1000 bases of a transcription start site; from most of the collection's experiments

Genes with a site, most supported first (14385):
Siral2, Mus81, ENSMUSG00000117966, ENSMUSG00000118643, Srf, Cdc73, Dgkh, Irf3, Bcl2l12, Rexo1, Myl6, Arc, Actb, Tpm1, A330023F24Rik, Gm16897, Akap12, Myl12a, Dusp5, Gm50394, Egr1, Mcl1, Asph, Nbn, Ahcyl2,
Hoxa5, Fbxo46, Prx, ENSMUSG00000087371, Ctdsp1, Traf5, Gm26879, ENSMUSG00000100880, Gm49909, Cstf3, Tle3, Mettl21a, Gm28982, ENSMUSG00000093956, Ppfia4, Tmem63a, Mpdu1, Mir1934, Pdlim7, ENSMUSG00000094634, Gga1, Ubald1, Snai2, Tesk1, Capzb,
Coro1c, Gys1, Ruvbl2, Anapc15, Zfp821, ENSMUSG00000074256, Ttc19, Mideas, Nr4a1, Ptpa, Gm13986, Anxa5, 1810062G17Rik, Mir7009, Stxbp3, Sorcs2, Fosb, Gm26797, Calhm5, Senp3, Tnfsf13os, Vdac2, Cnih1, Gm48933, Entpd1,
Arhgap1, Zfp408, Rab5if, 5430405H02Rik, Schip1, Gstm1, Fosl2, Wdr1, Denr, Cald1, 2310001H17Rik, Kctd15, Plekha4, Ppp1r15a, Irag1, Arid3b, Dipk2a, Slc25a38, Gm1720, D2hgdh, Abracl, Egr2, Midn, Limk2, Rars1,
Rpl26, Rundc1, Gm27029, Ptges3l, Hrob, H3f3b, Gaa, H4c3, Faf2, Grk6, Gm2237, Vcl, Fermt2, Smpd4, Rcan1, Sh3gl1, Plin3, Gpr108, Crem, Aip, Sf3b2, Gm50203, Fkbp2, Pfkfb3, St6galnac6,
Uckl1, Mnd1, Tnfaip8l2, Glipr2, Dynlt5, Stk40, Utp3, Rplp0, Fuz, 4833412C05Rik, Unc45a, Mical2, Rab27a, Trex1, Mid1, ENSMUSG00000097797, Ankrd39, Klf7, Snrpe, Ascl5, Ndufs2, Fh1, Atf3, Ints7, Dtl,
Cnn2, Csnk1g2, Glipr1, Irak3, Ppm1h, Nabp2, Selenom, Col23a1, Vdac1, Nt5m, Wrap53, Trp53, Aipl1, Dbil5, Gemin4, Nle1, Ttll6, Sp2, Wipf2, Hexim1, Nt5c, Cenpx, Gm15996, Wdr37, Gm48374,
Cdc14b, 1810034E14Rik, Fcho2, Flnb, Cdh24, Gm17606, ENSMUSG00000040840, Gm23596, Top1mt, Myh9, Lima1, Aaas, Gm36246, Myh11, Tmem191, Tnk2, Synj2, Ciao3, 1700030A11Rik, Ltbp1, Thumpd2, Svil, Esco1, Epb41l4aos, Gm23639,
Tcerg1, Cep120, Mrpl11, Slc25a45, Rasgrp2, Tle4, Noc3l, Hif1an, Add3, Prpf18, Ajm1, Dnlz, Snhg7os, Rapgef1, Fpgs, Ttn, Slc39a13, Exd1, Tmem87b, Dtd1, Apmap, H13, Foxs1, Sys1, Gm14302,
Gm20458, Pcif1, ENSMUSG00000048106, Rab13, Pdlim5, Zzz3, Rraga, Oma1, Trabd2b, Rcc1, ENSMUSG00000105987, Rint1, Abcb8, Dipk1a, Alkbh2, Pop5, Asl, Gm42885, Limk1, Polr2j, N4bp2l2, Spmip4, Dctn1, Necap1, Dhx34,
Rtn2, Ppp1r13l, Megf8, Mrps12, Sars2, Capns1, Gm45713, Flt3l, Gm44815, Rps17, ENSMUSG00000110195, Vps35l, Pagr1b, Prss36, Pstk, Cars2, Upf3a, Vps36, Ing2, ENSMUSG00000074357, Kxd1, Rpl18a, Gse1, Gm45833, ENSMUSG00000097701,
Robo3, Mir100hg, Sik3, Dpp8, Gm23856, Xirp1, Rpl10, Tsga10, Fhl2, Gm29610, Kctd18, Idh1, Agfg1, ENSMUSG00000093782, Hjurp, Otos, Ing5, Actr3, Gm1627, Csrp1, Rnasel, C230024C17Rik, ENSMUSG00000102234, Gm21781, Tnfaip3,
Tpd52l1, Sgpl1, Sumo3, Gm49325, Tpgs1, Wdr18, ENSMUSG00000104429, Gm16104, Gm4799, Cfap54, Mdm2, Nup107, Gli1, Naca, Baz2a, Suox, Rnf215, Gm22123, Gm12034, Hnrnph1, ENSMUSG00000049427, Carinh, Slc36a1, Mir6921, Tmem11,
Zswim7, Trpv2, Lrrc75a, Mmgt2, ENSMUSG00000086677, Kdm6bos, Camta2, Hic1, Pitpna, Tlcd1, Mir7653, Unc119, D11Bhm181e, Rffl, Rad51d, Slfn3, Med13, B230206L02Rik, Col1a1, Gm11532, Srcin1, ENSMUSG00000065944, Gm20659, Gm11627, ENSMUSG00000087259,
Rpl38, ENSMUSG00000085434, Endov, A930037H05Rik, Faap100, Hs1bp3, ENSMUSG00000113093, Ccdc71l, Sypl1, 4933406C10Rik, Mipol1, Gm11042, ENSMUSG00000113031, Esr2, Atp6v1d, Eif2s1, Gm17194, ENSMUSG00000097729, Zc3h14, Kif26a, ENSMUSG00000113830, H3c3, H2bc3, H2ac5-ps, ENSMUSG00000106595,
Gm29458, Nol7, ENSMUSG00000095214, Gm32834, Homer1, Mast4, Zswim6, Anxa7, Dusp13b, ENSMUSG00000084940, Acin1, 1700123O20Rik, Rabggta, Cideb, Scara5, Dock5, R3hcc1, Egr3, Pdlim2, ENSMUSG00000093684, Wdr70, Trio, Ankrd46, ENSMUSG00000116498, 4933427E11Rik,
Jrk, Mafa, Plec, Catsperq, Slc33a2, Apobec3, Gm24204, Chadl, Dennd6b, Rapgef3, Dnajc22, Atg101, Npff, Hoxc5, Mir148b, Zfp385a, Itga5, Marf1, Mir484, ENSMUSG00000096434, St6gal1, BC106179, Tmem44, Gramd1c, Nit2,
ENSMUSG00000097876, ENSMUSG00000116964, T2, Bicdl2, 9530082P21Rik, Snord60, Gm17382, Ggnbp1, Fem1a, Nrtn, Rab12, ENSMUSG00000097282, Rmc1, Phax, Aldh7a1, Grpel2, 1500015A07Rik, Mbd1, Ark2n, ENSMUSG00000056682, ENSMUSG00000024869, Gm16312, Nudt8, 4833408A19Rik, Ndufv1,
Rbm4b, Klc2, ENSMUSG00000117710, Ap5b1, Tm7sf2, Zfta, ENSMUSG00000064032, Gm50173, Gm50337, Kazald1, Nolc1, Nfkb2, Taf5, Sfr1, Fhip2a, B230217O12Rik, Mir3086, Grk5, Rbm17, Swi5, Ciz1, Gm37169, Cdk9, Mir2861, Mir3960,
Mir6999, Nop10, Coxfa4l3, Astl, Rpl5-ps2, ENSMUSG00000053353, Fitm2, Gnas, ENSMUSG00000106584, Gm37584, Muc1, Krtcap2, Trim46, Ube2q1, Npr1, Golph3l, Gm42671, Rtca, Gbp3, 2410004B18Rik, Dpy19l4, Pnisr, Coro2a, Epb41l4b, Acot11,
Prdx1, Foxo6, Mtf1, Ago1, Smim12, Tent5b, Cep85, Zfp593, Nipal3, Mir7020, Vps13d, Plch2, Fam133b, Snhg26, Nop14, Grk4, Man2b2, Gm43837, ENSMUSG00000107272, Idua, Pgam5, Gm26953, Pxn, Suds3, Ncor2,
Fis1, Pop7, 9130604C24Rik, Spacdr, Zfp113, Ints1, Radil, ENSMUSG00000097559, Ints15, Gm42501, Lmtk2, Mtus2, Foxp2, Cped1, Fam3c, Hoxa10, ENSMUSG00000107440, Zfp638, 4930553P18Rik, Add2, Arl8b, Tada3, Arpc4, Gm43928, Gm43912,
Gm44148, Aicda, Gm44401, Rerg, Myadm, Tnnt1, Isoc2b, Gm44698, Clptm1, Gm16184, Ltbp4, Sptbn4, ENSMUSG00000108592, Plekhg2, Ppp1r14a, Tbcb, Polr2i, Synm, Gm38584, Gm44738, ENSMUSG00000109383, Ankrd42, Gm37008, Wnt11, Arhgef17,
P2ry6, Or51d1, Swap70, Pagr1a, Hsd3b7, Zfp696, Dhx32, Ppp2r2d, Mapk1ip1, Dhcr7, Trappc5, Gm45231, ENSMUSG00000085573, 6820431F20Rik, 2610005L07Rik, Nek3, Pomk, ENSMUSG00000109953, Clcn3, ENSMUSG00000110514, Ccdc102a, Dync1li2, ENSMUSG00000110630, B3gnt9, Zfp90,
Vps4a, Gm16208, Atxn1l, Exosc6, Adat1, ENSMUSG00000110631, ENSMUSG00000097812, Mir7237, Piezo1, Mc1r, Carm1, Zfp809, ENSMUSG00000111462, Nectin1, Usp2, Gm20444, Gm47204, Ift46, Dixdc1, Rcn2, Gm47175, Csk, Cd276, ENSMUSG00000111232, ENSMUSG00000095738,
Gm27255, Cilk1, Stag1, Inka1, ENSMUSG00000088955, Klhdc8b, Slc26a6, Gm33460, Gm45897, Slc25a5, ENSMUSG00000080942, Rps4x, Slco5a1, Tram1, Tmem14a, B3gat2, Cnnm3, Gm33533, Rev1, ENSMUSG00000103531, Gm28151, 9330175M20Rik, Gm17767, Nemp2, Xrcc5,
Rufy4, Catip, Gm15841, Gm28294, Gm28387, Nmur1, Ackr3, Ramp1, Gm37779, Dsel, Nifk, Tmcc2, Plekha6, Lgr6, Ptprv, Elf3, Rgsl1, A830008E24Rik, Tnr, Mrps14, ENSMUSG00000103242, Igsf9, Gm38293, Gm18036, ENSMUSG00000094131,
4930503O07Rik, Plxna2, Mthfd1l, Rab32, Reps1, Nhsl1, Hebp2, Pex7, ENSMUSG00000110967, Med23, Echdc1, ENSMUSG00000110830, Trappc3l, Ddo, Mtres1, Crybg1, Mcm9, Col6a2, Aire, ENSMUSG00000112224, Madcam1, Prss57, Gpx4, Smim44, 1700028I16Rik,
Fbxo7, ENSMUSG00000097692, Gm16271, Gm16155, Gm35722, Gm15663, Tsfm, B4galnt1, Arhgap9, Slc35e4, ENSMUSG00000084170, Gas2l1, Snhg15, Snora9, Zpbp, Gm12052, Hbq1b, Lsm11, Gjc2, Rasd1, Rai1, Tmem220, Pik3r5, Fxr2, Rtn4rl1,
Rilp, Bltp2, Lyrm9, ENSMUSG00000055072, ENSMUSG00000081828, Chct1, Rsad1, Lrrc59, ENSMUSG00000078706, Hoxb5, Mir7235, Mrpl45, Lrrc3c, Igfbp4, Rnd2, Dhx8, Grn, Map3k14, ENSMUSG00000078635, Lyzl6, LOC115487808, Gh, Nol11, ENSMUSG00000086078, Cog1,
Rab37, Myo15b, Snhg16, Socs3, Cbx2, Sirt7, Mir6936, Cimip5, Gm49326, Rrm2, Polr1f, Lsmem1, Lrrn3, Rps29, ENSMUSG00000099021, ENSMUSG00000105788, ENSMUSG00000106279, Ccdc177, Fos, Kcnk13, Itpk1, Gm24334, Gm47650, Cep170b, ENSMUSG00000065158,
ENSMUSG00000084734, H4c11, Abt1, Serpinb1a, Gm47711, Edn1, Sirt5, Gm33195, 4930471G24Rik, Secisbp2, Gm2762, Gm48548, 4833439L19Rik, Ddx41, ENSMUSG00000114633, 1700066J03Rik, ENSMUSG00000089854, ENSMUSG00000113790, Gm36529, ENSMUSG00000114038, ENSMUSG00000090004, Erap1, Nr2f1os, AW495222, Wdr41,
Iqgap2, Gtf2h2, Snx18, Nnt, ENSMUSG00000116207, Rpp14, Psmd6, Mrps16, Gm18276, Polr3a, Ppif, Pbrm1, Gm23946, ENSMUSG00000115523, Arhgap22, Gm49032, Psmc6, Gm48938, Tox4, Rab2b, ENSMUSG00000096030, Psmb5, Gm49130, Irf9, Tinf2,
Gm49067, Xkr6, Pinx1, Extl3, Clu, Med4, Mir6391, Gm33299, ENSMUSG00000115441, Gm49240, Mtdh, Naprt, Fbxl6, Slc52a2, Adck5, Cpsf1, Kifc2, Arhgap39, Apol7a, Apol8, Gm36738, Fam227a, Hdac10, Cpne8, Yaf2,
Prickle1, Slc48a1, Tmem106c, Gm17349, AU021063, Gm49499, Pcbp2, Atf7, ENSMUSG00000087168, Gm41414, Socs1, Zc3h7a, Gm15868, Cebpd, Dnm1l, Ppm1f, Ypel1, Klhl24, Abcc5, Polr2h, Gm15651, Cldn1, Meltf, Pigz, Gm49731,
Sec22a, Parp9, Dtx3l, Gm49727, Paxbp1, 4931406G06Rik, Pcp4, Gm49797, 6530411M01Rik, Zfp51, Gm49691, Zfp948, Zfp760, Abca3, Abca17, Ndufb10, Decr2, Kifc5b, Pim1, Gm19412, Gm16172, Vegfa, Dlk2, Rpl7l1, Tfeb,
Rpl36, Mllt1, Tmem232, Ndufv2, ENSMUSG00000117053, Xdh, Cyp1b1, Dhx57, Rhoq, ENSMUSG00000117361, Ccny, Npc1, Diaph1, Pcdh1, Rnf14, Gnpda1, Dpysl3, Gm49973, Gm41724, Ablim3, Gm50118, Gm50119, Ccbe1, Gm15958, Gm41790,
Gm50292, ENSMUSG00000117888, Arl2, Nrxn2, Gm14965, Ddb1, Tkfc, Pepf, Dtx4, D030056L22Rik, Apba1, Gm50308, Gm32081, Tctn3, Hoga1, Hps1, Cutc, Cox15, Cuedc2, Sh3pxd2a, Adra2a, ENSMUSG00000110210, ENSMUSG00000053117, Dennd10, ENSMUSG00000085716,
Rsu1, Gm13270, Abca2, Inpp5e, Egfl7, Gfi1b, Cercam, Pkn3, Uck1, Pip5kl1, ENSMUSG00000075405, Zbtb34, Wdr38, ENSMUSG00000085755, Rnd3, Rprm, Scn2a, Mettl5, ENSMUSG00000085735, Gorasp2, Gm26558, Gm13652, ENSMUSG00000100303, Rbm45, Ube2l6,
Dgkz, ENSMUSG00000087018, Tspan18, Gm13905, Elf5, Gm13996, Bdnf, Katnbl1, Aqr, D330050G23Rik, Gm14207, Tmem62, Ppip5k1, ENSMUSG00000081967, Trim69, ENSMUSG00000081219, Ap4e1, Adra2b, Gm14010, Ap5s1, Rrbp1, Cfap61, ENSMUSG00000098763, Entpd6, Nsfl1c,
Rspo4os, Trib3, ENSMUSG00000084935, Pdrg1, ENSMUSG00000097602, Src, Tgm2, Gm25129, Ralgapb, Stk4, Ocstamp, Gm25878, Ripor3, Gm14236, Gm14235, ENSMUSG00000087648, Atp9a, ENSMUSG00000080415, Pfdn4, Gm16796, Tfap2c, Zbp1, Adrm1, Mrgbp, Ca13,
Larp1b, Spart, Gm26671, 1700007F19Rik, ENSMUSG00000104586, Miso1, Gfm1, Gm25919, 4930402C01Rik, Ctso, ENSMUSG00000088597, Tlr2, Fhdc1, Lrrc71, Mettl25b, Isg20l2, ENSMUSG00000104333, Thbs3, 4632404H12Rik, Dennd4b, Snapin, S100a6, ENSMUSG00000105819, Tuft1, ENSMUSG00000085250,
Gabpb2, Gm16740, H4c14, Rpl21-ps11, Chd1l, Gm43075, Gm25009, Lrig2, ENSMUSG00000105659, Rhoc, Gm43848, ENSMUSG00000098108, ENSMUSG00000088185, Gm43435, C230031I18Rik, ENSMUSG00000106437, 6330410L21Rik, Bdh2, Gm15540, Cryz, Tyw3, Gm24016, ENSMUSG00000092724, Ndufaf4, Bach2os,
Mob3b, Galt, Atosb, Ccin, Col27a1, Gm13273, ENSMUSG00000054351, Cdkn2b, 0610043K17Rik, Foxd2, Foxd2os, ENSMUSG00000082592, ENSMUSG00000086890, ENSMUSG00000095676, ENSMUSG00000094405, ENSMUSG00000096280, Cap1, Mycl, Nt5c1a, ENSMUSG00000087307, Sf3a3, Meaf6, Gm12932, Trappc3, Adprs,
Ythdf2, Snora16a, ENSMUSG00000105911, Snora44, ENSMUSG00000064949, Pafah2, Otud3, Necap2, Fbxo42, Dnajc11, Tas1r1, Nol9, Plekhg5, Hes2, ENSMUSG00000081544, Acot7, Smim1, Gm43017, Cdk14, Cldn12, Sema3c, Ost4, Khk, Msantd1, 4930478P22Rik,
D5Ertd615e, Tbc1d1, Gm42569, Lrrc66, Cep135, ENSMUSG00000106282, Parm1, Prdm8, ENSMUSG00000089062, Rpl5, Chek2, Hscb, Gm43246, Lhfpl7, Myo1h, Tchp, Gm9936, Bicdl1, C330018A13Rik, Anapc7, Gm44574, Gm38102, Cfap251, Nipsnap2, Rfc2,
Vps37d, Mlxipl, Alkbh4, Gigyf1, Nyap1, Mrm2, Nudt1, Trrap, Gm15721, B3glct, Gm52977, Pds5b, Gm26738, Gm43154, Stmp1, 1700025N23Rik, Mrps33, Tcaf2, Zfp786, Ccdc126, Tigd2, Bola3, Spr, ENSMUSG00000072950, Spr-ps1,
Nat8f4, Antxr1, Copg1, Gm44002, ENSMUSG00000097834, Crbn, Lmcd1, Irak2, Wnt5b, Ninj2, Gm16557, Pex5, C1rb, Mir141, Gm29008, P3h3, Mlf2, Gapdh, ENSMUSG00000056771, Rhno1, Gm44371, 4933406J09Rik, Ddx47, Gm22881, Gm7457,
ENSMUSG00000107839, Gm45069, Clcn4, Mir5620, Zbtb45, Ehd2, Bbc3, Gm44589, Ppp5c, Psg16, Gm23099, Nectin2, Cblc, Rps19, Arhgef1, Blvrb, Hipk4, Psmc4, Eid2b, 2200002D01Rik, Gm26810, Prodh2, Proser3, Kmt2b, Mir3569,
Usf2, Gm17077, Lsr, Fam187b, Lgi4, Cebpa, Gm45091, 1600014C10Rik, ENSMUSG00000108332, AW146154, Rpl13a, Mir7055, Kcna7, Saa3, Peg12, Adamts17, Gm45102, Gm44645, Mesp1, Ndufs6b, Ccdc83, Ddias, Prcp, Gm18943, Rhog,
Stim1, Eif3f, Eef2k, Bola2, Slx1b, Armc5, Btbd16, ENSMUSG00000050189, Scgb1c1, C330022C24Rik, Fcor, Gm39121, Ctxn1, 9530052E02Rik, Spaca7b, Gins4, Plekha2, ENSMUSG00000110148, Mtnr1a, Ccdc110, Yjefn3, Rex1bd, Ccdc124, Myo9b, Haus8,
Mrpl34, ENSMUSG00000083922, Prmt9, Gypa, Ndufb7, Mir1668, Chd9, ENSMUSG00000093005, Kifc3, Gm45887, Nob1, Necab2, Zfp469, Chmp1a, Spata33, Gm45746, Icam4, ENSMUSG00000111856, Snx19, ENSMUSG00000111109, Gm31408, Tirap, ENSMUSG00000111504, ENSMUSG00000064791, Cbl,
ENSMUSG00000060380, Bcl9l, Cep164, Fdxacb1, Cfap68, Lingo1, ENSMUSG00000097604, Tbc1d21, 1700072B07Rik, Map2k1, C2cd4b, ENSMUSG00000086399, Ube3d, Gm37374, 4930524O08Rik, Nck1, Ephb1, Atp2c1, Abhd14b, Abhd14a, Parp3, Rrp9, Uqcrc1, Nme6, ENSMUSG00000070282,
Dhx30, Scap, Mir8107, Rp31-ps19, Gm7780, Osbpl10, Gm47111, Gm47128, Tmem158, Rhox11, Irak1, Mir718, Mir5132, Fam90a1b, Apoo, Atp7a, Gprasp1, Tsc22d3, Sat1, Bclaf3, Pir, G530011O06Rik, Rgs20, Atp6v1h, Rrs1,
Paqr8, 6720483E21Rik, Gm7094, ENSMUSG00000099343, Mir6896, Mir6897, Sema4c, Actr1b, Creg2, ENSMUSG00000097083, ENSMUSG00000101395, 4930521E06Rik, Maip1, Tyw5, Mir1928, A630001G21Rik, Ugt1a7c, Gm28382, Dusp28, Ddx18, Dyrk3, Atp2b4, Gm28441, ENSMUSG00000096712, Uchl5,
Ro60, Gm29170, Npl, Tor1aip2, Pigc, Gm38304, Kifap3, Sell, Gm16565, Klhdc9, Dusp23, Stum, 1700034H15Rik, Utp25, Lamb3, Gm48843, ENSMUSG00000019865, Vta1, Gm47710, Gm10825, Gm40614, L3mbtl3, Ncoa7, Ak9, Nus1,
Slc35f1, Edar, Cdh23, ENSMUSG00000093573, Tbata, ENSMUSG00000045391, ENSMUSG00000048185, ENSMUSG00000055704, ENSMUSG00000095615, Cirbp, Apc2, Adamtsl5, Amh, Map2k2, Hmg20b, 4930463O16Rik, Gm19989, Fgd6, Vezt, Gm49628, Nr2c1, Gm24433, Gm47101, Gm28592, Tafa2,
Hsd17b6, Timeless, Erbb3, Or10i1-ps1, ENSMUSG00000088519, Mtfp1, Polm, Gm11998, Ugp2, Gm12043, Hbq1a, Insyn2b, Mat2b, ENSMUSG00000045877, Adra1b, 4930597A21Rik, Sft2d1rt, Btnl10, Gm12273, Specc1, Adora2b, Per1, Sox15, Gm12315, Spag7,
Wdr81, Gosr1, Rnf135, Psmd11, Taf15, ENSMUSG00000108634, Slc35b1, Gm29477, ENSMUSG00000098425, Cdk5rap3, D030028A08Rik, Mien1, Gm22059, Nr1d1, ENSMUSG00000091478, Ghdc, Psmc3ip, Rpl27, Fam171a2, Mettl2, Gm11656, Rgs9, Cdc42ep4, Ush1g, Otop2,
Tsen54, Caskin2, Smim5, Trim65, Mrpl38, Mgat5b, Rab10os, Gm48001, Kidins220, ENSMUSG00000113774, C87198, Mis18bp1, Gm3086, Gm47556, Gpr135, Ltbp2, ENSMUSG00000113249, Flrt2, ENSMUSG00000111885, Rps6ka5, Ccdc88c, Gm45777, ENSMUSG00000098618, Gm47474, Stard3nl,
Gm42683, Gm47665, H3c11, Carmil1, Gm23340, ENSMUSG00000087276, ENSMUSG00000100760, Gm47348, Tfap2a, Nhlrc1, Drd1, Sncb, Pcbd2, Cdk20, ENSMUSG00000113696, Gm28557, Gm22778, Plp2rt, Gm16741, Gm48603, Gm11100, Il3ra, Comtd1, A430057M04Rik, ENSMUSG00000104183,
Gm18578, Crb1-ps, Itih1, Gm24998, ENSMUSG00000089901, Gm49087, Fbxo34, Haus4, Homez, Ngdn, Gm8971, Gm26225, ENSMUSG00000057913, Ppp2r2a, Gm20667, Rubcnl, Tsc22d1, Gm34643, Slitrk5, Rpl37, Dab2, Rxfp3, Fbxo43, Spag1, Gm49077,
Csmd3, Peg13, Dgat1, Tonsl, Adsl, Ndufa6, Trmu, Gm49548, Drc2, Fmnl3, ENSMUSG00000115938, Cox14, Gm16537, Letmd1, ENSMUSG00000097827, 1110013H19Rik, Fignl2, Lztr1, Parl, Ephb3, Lrrc15, Gm49653, Igsf11, Phldb2, Alcam,
Filip1l, ENSMUSG00000116643, Gm49708, Gm49709, Cbr3, Gm21926, Zfp54, Elob, Prss41, Prss32, Mlst8, 4930541O19Rik, Gm50312, ENSMUSG00000049124, Bak1, Rpl10a, Gm49889, Slc37a1, ENSMUSG00000088406, Wiz, Tap2, Gm20496, Neu1, Gm52987, ENSMUSG00000092368,
Mir6976, Frs3, Gm21981, ENSMUSG00000117009, Rfx2, Lama1, Tgif1, Fam98a, Gm50040, Gm6225, Epc1, ENSMUSG00000117536, ENSMUSG00000095437, Ammecr1l, Paip2, Gm50163, Hbegf, Gm50199, Slc35a4, Apbb3, Arhgap26, Gm23270, Mc5r, Gm50432, ENSMUSG00000117739,
Grk2, Syt12, Rin1, Cst6, Gm16538, Prdx5, Esrra, Catsperz, Spindoc, ENSMUSG00000099923, Gm50321, Mir6993, Myrf, Dagla, ENSMUSG00000088598, Rpp30, Aldh18a1, Gm27042, Ankrd2, Sec31b, Pprc1, Sufu, Cnnm2, AA387883, Prlhr,
A230108P19Rik, ENSMUSG00000102196, Itga8, Gm37126, Dph7, Man1b1, Npdc1, Tmem141, ENSMUSG00000086779, Gm20532, Odf2, Sptan1, Dnm1, Scn3a, Ttc21b, Scn1a, ENSMUSG00000085386, Gad1, ENSMUSG00000086699, ENSMUSG00000052371, Zc3h15, Chrm4, Mir7001, Api5, Lpcat4,
Rasgrp1, Vps18, Chp1, ENSMUSG00000103532, Prnd, Gm22245, Cstdc2, ENSMUSG00000082283, Dlgap4, Mafb, Lpin3, Gm16751, Ttpal, Rbpjl, Wfdc10, Wfdc9, Zfp663, Snai1, Adnp, Gm25214, Rae1, Gm23592, Dnajc5b, ENSMUSG00000106096, Ccna2,
Ndufc1, Gm24150, Gask1b, Gm16000, Rps3a1, Gm37933, Nes, Lmna, Rusc1, Adar, Gm38227, Itga10, Nudt17, Prkab2, Gm24223, Ddx20, Cfap276, Elapor1, Dbt, Rrh, Gm42663, Msh4, ENSMUSG00000086052, ENSMUSG00000085027, Gm25637,
Cntfr, Rpp25l, Tpm2, Gne, Tomm5, Dcaf10, Cpt2, Slc2a1, Ppt1, Ptpru, ENSMUSG00000080615, Crocc, Tmem82, Gm13059, Disp3, H6pd, Espn, Rnf207, Ttc34, Faap20, Mterf1a, Rheb, Garem2, 3110082J24Rik, Gm43459,
ENSMUSG00000107307, Stk32b, Gm42725, Pdgfra, Gm28865, Srd5a3, ENSMUSG00000106863, Cfap299, Hnrnpdl, Atp5me, ENSMUSG00000118523, 2900026A02Rik, Gm13832, ENSMUSG00000090728, Tbx3, Tctn1, Rhof, ENSMUSG00000085433, Abhd11os, Gm15701, Mir7035, Sap25, Zcwpw1, ENSMUSG00000105714, Zkscan5,
Gm15409, Gm15408, ENSMUSG00000097321, Samd9l, Asb4, Rnps1-ps, ENSMUSG00000099244, Fmc1, Trbv12-1, Epha1, Repin1, Gm44965, Avl9, Gm25726, Tcf7l1, Suclg1, Gm44202, Cfap100, 1700049E22Rik, Ppp4r2, Chl1, Bhlhe40, 0610040F04Rik, Brk1, Gm44206,
Zfp637, Bms1, 1700063H04Rik, C1rl, C1ra, Lpcat3, Spsb2, Parp11, Gm47861, ENSMUSG00000107728, Gm44069, Gm15494, Zfp444, Zfp954, ENSMUSG00000098900, ENSMUSG00000110105, Gng8, Tgfb1, Sertad1, Pak4, Zfp74, Zfp568, Upk1a, Gm30684, Gm44646,
Slc6a21, Kdelr1, Saal1, Prmt3, A730056A06Rik, Rccd1, Whamm, Gm32850, Gm45056, Cemip, Myo7a, ENSMUSG00000097974, Gm15635, Chrdl2, ENSMUSG00000109171, ENSMUSG00000110301, Clpb, Mrpl17, Lmo1, Gm45236, ENSMUSG00000108697, Bcl7c, Mir762, Edrf1, Cfap46,
Slc25a22, Cd151, Syt8, Tspan32os, Fgf15, Mcf2l, BB014433, Gm21769, Gm15816, Dlc1, Pdgfrl, Frg1, Tlr3, Gm45542, Aadat, ENSMUSG00000045746, Gm24580, Csgalnact1, Zfp868, Ocel1, Ankle1, Ap1m1, Cherp, Sin3b, Rnf150,
Best2, Cks1brt, ENSMUSG00000098534, Brd7, Gm45290, ENSMUSG00000110524, Herpud1, Gm15890, Psme3ip1, Rspry1, Got2, Gm45258, Cmtm3, Plekhg4, Zdhhc1, Nrn1l, Znrf1, Wwox, Cwf19l2, Pknox2, Gm48710, Grik4, Pou2f3, Nlrx1, Gm48604,
Vps11, Upk2, Pcsk7, Rnf214, Pts, Gm47077, Cul5, Gm16124, Hmg20a, Peak1, Man2c1, Man2c1os, Islr2, Glce, Mir5133, ENSMUSG00000089450, ENSMUSG00000111631, Cgnl1, Gm37234, ENSMUSG00000065037, C920006O11Rik, ENSMUSG00000111827, Gm23748, Gm2109, Tbx18,
Gm38375, Pxylp1, Amigo3, 4930447F24Rik, Elp6, Gm52983, Cmtm6, ENSMUSG00000080848, Itga9, Usp9x, Akap17b, Zbtb33, Stag2, Gm37564, Elf4, Slc6a8, Hmgn5, ENSMUSG00000087983, Gm15154, Apex2, Grpr, Msl3, Lactb2, Ptp4a1, Bivm,
ENSMUSG00000101702, Asnsd1, Gm28551, Asdurf, Gm36986, Tns1, Cnppd1, Retreg2, Cab39, Dtymk, Phlpp1, Gm20753, Tmem163, Cxcr4, Cd55, ENSMUSG00000085526, Mapkapk2, Fmod, Ptpn7, Rbm3-ps, Vamp4, Fmo4, Gm32569, Pou2f1, Gm26665,
Mgst3, Gm15852, Ppox, ENSMUSG00000094668, Desi2, Smyd3, Gm36961, Slc30a1, Kcnh1, Ginm1, Ust, Gm48743, Fbxo30, ENSMUSG00000097007, Ect2l, Gm26581, Rwdd1, Gm48045, ENSMUSG00000065870, Snord3a, ENSMUSG00000055958, P4ha1, Gm28447, Tysnd1, Gm18777,
Gm48022, Palm, Tmem259, Sbno2, Gm47793, Ap3d1, Tmprss9, Gadd45b, Gm36283, Glipr1l1, Glipr1l3, Rab3ip, ENSMUSG00000112627, Wif1, Mars1, ENSMUSG00000098057, Gm47200, Cs, Esyt1, Gm29585, Nf2, Ccdc117, Dbnl, Ppia, ENSMUSG00000086584,
Rab1a, Mir6919, Gm12247, Slc2a4, Bcl6b, Gm12320, C1qbp, Haspin, Sgsm2, Myo1c, Slfn5os, Slfn10, Mrm1, Cltc, Scpep1, ENSMUSG00000085798, Snx11, Hcrt, Cep95, Wipi1, Asxl2, 1110002L01Rik, Pfn4, Fam228b, 1700022H16Rik,
Trib2, ENSMUSG00000097580, Rock2, Adam17, Gm49586, Daam1, Vti1b, Tedc1, ENSMUSG00000096107, Trgv7, H4c6, Serpinb6b, Prpf4b, ENSMUSG00000113170, Cdyl, Pak1ip1, A730081D07Rik, Dek, ENSMUSG00000114681, Mxd3, Gm25148, Gm48441, Ice1, ENSMUSG00000114326, Htr1a,
Mcidas, Mir449c, Cdc20b, Tmem267, 3110070M22Rik, Gm8396, Gm15913, Gm32307, Gm25498, Ldb3, ENSMUSG00000115354, ENSMUSG00000115100, Gm49256, Abhd4, Ajuba, Mipep, Mipepos, Bmp1, Dmtn, Ccdc122, Lacc1, ENSMUSG00000115637, Cln5, 4930432J09Rik, Mir17hg,
Ptger4, 1700047G03Rik, Ubr5, Gm49312, Azin1, Gm24751, Deptor, Gm9920, Gm37947, Gm41336, Slc45a4, Gm15945, Lrrc24, Gm49410, Txn2, Gm26329, ENSMUSG00000088219, Pmm1, Wnt7b, Sco2, Gm18685, Cacnb3, Gm49442, Prr13, Tfap4,
ENSMUSG00000116777, Dgcr6, Comt, Txnrd2, Septin5, Gm49601, Gm49607, ENSMUSG00000084511, ENSMUSG00000087979, Gm49757, Gm49756, Abhd10, Mrpl39, Gm49704, ENSMUSG00000051297, Get1, ENSMUSG00000023795, Gm1604a, Mpc1, Gm50433, Zfp52, Zfp983, ENSMUSG00000117070, Ube2i, Wfikkn1,
Gm16580, Dusp1, Gm50244, Kifc1, Atp6v1g2, Nfkbil1, Dhx16, Gm17080, Slc29a1, Lrrc73, Abcc10, Gm49893, Sema6b, Twsg1, Gm49923, Gm31328, Ppm1b, 1110020A21Rik, Mir1893, Gm28529, Tpgs2, AW554918, Gm10548, Kdm3b, Pcdhac1,
Pcdhb17, Gm43425, Gm50263, Dtwd2, Gm16283, Nedd4l, ENSMUSG00000094153, Gm52988, Gstp1, Pitpnm1, Tmem134, Ankrd13d, 2010003K11Rik, 4930481A15Rik, Fosl1, Cdc42ep2, Gm50198, Plcb3, 9830166K06Rik, Eml3, Rom1, Fen1, Tmem258, ENSMUSG00000086213, Tjp2,
Kif20b, ENSMUSG00000069554, Dnmbp, Gm50323, Lzts2, Cfap43, Mxi1, Smc3, Gm50402, Gm16298, Atrnl1, Gm26478, Msrb2, Abi1, Pomt1, Cntrl, Glt6d2, Gm13746, Chrna1os, Btbd18, Ddb2, ENSMUSG00000075036, Creb3l1, Accs, Caprin1,
ENSMUSG00000077480, ENSMUSG00000085222, Thbs1, ENSMUSG00000081416, Tyro3, Dtwd1, Fam227b, Gm24451, Snord110, Adra1d, ENSMUSG00000086650, Defb36, Zfp341, Bpi, Gm23201, ENSMUSG00000077698, Gm52960, Arfgap1, Fabp12, Gpr160, Gm2979, Mir1897, Jade1, ENSMUSG00000103843, Wwtr1,
Mbnl1, 4931440P22Rik, Gm23484, Gm37784, Gm20754, ENSMUSG00000102191, ENSMUSG00000056023, Rbm46, Pear1, Ntrk1, Hapln2, Mir7011, Gm43241, Olfml3, Ppm1j, Ahcyl1, Rwdd3, Sh3glb1, Lrrc7, ENSMUSG00000085558, Triqk, Stoml2, Tdrd7, Fsd1l, ENSMUSG00000085654,
Bspry, Tex48, Gm12602, Ror1, Gm57839, Efcab14, Gm17114, Ppcs, Zmynd12, Smap2, Spocd1, Hcrtr1, Gm28872, Alpl, ENSMUSG00000092909, Gm52956, Gm13031, Cplane2, Tmem51, Tmem51os1, Gm25938, ENSMUSG00000078494, Kif1b, Gm13065, Gm53001,
Gm23405, Trp73os, Arhgef16, Pex10, Aurkaip1, Pmpcb, Prkag2os1, Prkag2, ENSMUSG00000093302, Slc5a6, Atraid, Uvssa, Bod1l, Gm42983, Pds5a, ENSMUSG00000084544, Apbb2, ENSMUSG00000088210, Gm6366, Fam47e, Enoph1, Coq2, ENSMUSG00000104684, Zfp644, Gm28039,
Lrcol1, Sgsm1, 1700069L16Rik, Prkab1, Cux2, Arpc3, Morn3, Gm32585, Mmp17, Tmem248, Gm6598, Tyw1, Hip1, Lrwd1, Gm43397, Eif2ak1, 4930573C15Rik, Rasl11a, D5Ertd605e, 1700016P04Rik, Arf5, Akr1b10, Cyren, 5830405F06Rik, Zfp398,
Pals2, Ggct, Rpl34-ps1, Rmnd5a, Cct7, Pradc1, Egr4, Gm5577, Brpf1, Gm17482, Rnu7, Cracr2a, Clec2d, Plekha5, Ttyh1, Rasl2-9, Gemin7, Gm44659, ENSMUSG00000088354, Pou2f2, Gm20479, Ttc9b, Fbl, ENSMUSG00000109015, Gmfg,
Samd4b, ENSMUSG00000109467, Gm29439, Gm12766, Prmt1, Gm9354, Gm44752, Slco3a1, Man2a2, Gm45016, 3110040N11Rik, Gm45845, Gm44916, Pcf11, Gm44980, Ppme1, C2cd3, ENSMUSG00000073985, Trim34a, Psma1, Gm44777, Thumpd1, Pdzd9, ENSMUSG00000108935, Polr3e,
Scnn1g, Spns1, Mir7059, Aldoa, Fimp1, Dctpp1, Tgfb1i1, Oat, Krtap5-26, Trpm5, Mrgpre, Adprhl1, Mcph1, Gm10060, Nek5, Plpp5, Thap1, Saraf, Ndufa13, Gm45546, ENSMUSG00000080058, Gm3336, Zswim4, Hook2, Neto2,
Mir8109, Polr2c, Gm31224, Dpep2, Pcnx2, Bkgd, Gm5119, Spc24, Gm15606, Kirrel3, ENSMUSG00000066771, ENSMUSG00000087047, ENSMUSG00000110997, Tagln, Tmprss5, Scaper, Mir6385, Gm17853, Lrrc49, Myo1e, Aldh1a2, ENSMUSG00000096559, Nphp3, Gm33054, Poc1a,
Nckipsd, Setd2, 4930545L08Rik, Acaa1b, 1700020M21Rik, Rpgr, Gm15008, Ocrl, Vma21, Bcap31, Abcd1, Tspan6, Morf4l2, BC065397, Fam199x, Vcf2, Sh3kbp1, Map3k15, Adgrb3, Bend6, Dst, Neurl3, Gm26805, Slc9a4, Gm35801,
Gm26352, Tmeff2, Aox3, Ndufb3, Hycc2, Als2, Smarcal1, Cryba2, Nppc, Erfe, ENSMUSG00000054006, Bcl2, Rassf5, ENSMUSG00000097988, Mroh3, Cacybp, 4933417C20Rik, Mir199a-2, Dnm3os, Uap1, Gm37748, Alyref2, ENSMUSG00000091993, Tagln2, Gm37849,
ENSMUSG00000103964, Ppil4, Gm16577, B230208H11Rik, Cited2, Map3k5, Nkain2, Asf1a, Ranbp2, ENSMUSG00000094824, Hnrnph3, Pbld2, Pfkl, Icosl, Plpp2, Atp5f1d, Rps15, Slc39a3, Pip5k1c, Gnptab, Cdk17, Amdhd1, Ccdc38, Ndufa12, Galnt4,
Gm48768, Lgr5, Gm38289, Srgap1, Dctn2, Gm25494, Meis1, Fam161a, ENSMUSG00000086439, Ccdc85a, Ccdc88a, Rtn4, Il12b, Sar1b, Shroom1, Gm74490, Lyrm7, 2310033P09Rik, ENSMUSG00000072898, ENSMUSG00000082032, Kctd11, Slc16a11, Gm12712, Abr, Rpl23a,
ENSMUSG00000065676, Utp6, Gm17268, Lhx1, Gm26439, Coil, Gm11496, Calcoco2, B230217C12Rik, Gjd3, Stat3, Nmt1, Arhgap27, Mapt, Tanc2, Cdk3, Lgals3bp, Cbr2, Narf, ENSMUSG00000118499, Rdh14, Asap2, Gm47705, Rnf144a, Mir6538,
Dus4l, Cog5, 9130015A21Rik, ENSMUSG00000112649, Frmd6, ENSMUSG00000113900, Rdh11, Gm47766, Erh, Slc39a9, Gm47684, Ttc7b, Ryr2, A530046M15Rik, Ror2, ENSMUSG00000061330, Prxl2c, Zfp369, ENSMUSG00000044081, Zfp65, Gm48556, Ube2ql1, Cast, Nr2f1, ENSMUSG00000089940,
Fam151b, Zbed3, Enc1, Plk2, Gpx8, Itga1, Gm49395, Pdhb, Kctd6, Gm48321, Ecd, Fam149b, ENSMUSG00000114937, Gm23502, Trav3-4, Mmp14, Mir686, Nup58, Gm4240, Mir759, Gm9748, Gm48937, Abcc4, Oxct1, ENSMUSG00000087221,
ENSMUSG00000088749, Npr3, Gm5144, Gm25093, Eny2, Nudcd1, Sybu, Myc, Ago2, Zfp647, Tomm22, Pacsin2, Samm50, Plxnb2, Chkb, Gm44502, Scaf11, Pfkm, Wnt1, C1ql4, Cbx5, Hnrnpa1, ENSMUSG00000005983, Ift38, ENSMUSG00000103481,
Eef2kmt, Grin2a, Tekt5, Yars2, Rimbp3, Med15, Ess2, Slc25a1, Hira, Lpp, Rubcn, E130310I04Rik, Usf3, Zfp654, Cggbp1, Nrip1, Hunk, Hlcs, Ets2, Scaf8, 1700010I14Rik, Gm24794, Zfp677, E4f1, Pgap6,
Tcp11, ENSMUSG00000002250, ENSMUSG00000118295, Zfp871, ENSMUSG00000091968, Zfp952, ENSMUSG00000089189, ENSMUSG00000092383, H2-DMa, Ppt2, Gm20460, Gm25744, ENSMUSG00000073415, Mir6973a, ENSMUSG00000092219, Rcan2, Mrps18a, Trip10, Pja2, Myl12b, Ypel5, Heatr5b, Gpatch11, Cdkl4, Prkce,
Snrpd1, A830021F12Rik, Ube2d2a, ENSMUSG00000080529, Gm37753, Pcdha6, Pcdhb15, Pcdhb16, ENSMUSG00000097324, Ptpn2, Cxxc1, Slc66a2, 4930445N18Rik, Timm21, Fbxo15, Tesmin, Ndufs8, ENSMUSG00000117718, Dpp3, Brms1, Sart1, Efemp2, Stip1, Rcor2, Slc3a2,
Fads1, Or9i14, Gda, Plpp6, Spata6l, Gm50239, Fam171a1, Gm36988, 4930447M23Rik, Mrps2, Gle1, Ncs1, ENSMUSG00000081244, ENSMUSG00000095278, Rbm43, Acvr1, ENSMUSG00000088340, Grb14, Nckap1, Ctnnd1, Mir130a, Gm13778, Trp53i11, Lin7c, Sptbn5,
AV039307, Ttbk2, Pdia3, Catsper2, Ckap2l, Gm14023, Snrpb, Dstn, Slc24a3, Bpifb4, 4930405A21Rik, Myl9, Snhg17, Gm11455, Ube2c, ENSMUSG00000086453, Phactr3, Mir124a-3, ENSMUSG00000098051, Zfp704, Fabp5, Mannr, Gm38153, Gm37640, ENSMUSG00000086181,
Gm5103, Gm37170, Tiparp, 1700113A16Rik, Ilf2, ENSMUSG00000105708, Polr3gl, Zfp697, Gm10964, Clcc1, Prpf38b, F3, Gm43823, Ndst3, Alpk1, Gm43654, ENSMUSG00000106268, Ppa2, Gm43254, 0610031O16Rik, Gm24457, ENSMUSG00000105698, Gm26436, Rab2a, Ccnc,
ENSMUSG00000046219, Gm11906, Smim8, Gm22055, Gm12411, Pakap, ENSMUSG00000096713, Psip1, Gm27046, Gm13283, Cyp2j15-ps, Leprot, Coa7, Gpbp1l1, Hectd3, Gm8439, Sfpq, Gm15906, Marcksl1, ENSMUSG00000087911, Rps6ka1, Pink1, ENSMUSG00000086159, Rcc2, Cenps,
Tmem201, Mxra8os, Dvl1, Cdk6, Steap1, Kmt2e, 5031425E22Rik, ENSMUSG00000096832, ENSMUSG00000095205, ENSMUSG00000086769, 2900005J15Rik, Il6, Mrpl33, Gm43811, Gm43852, Pisd, Gm24003, Tada2b, Cfap184, Gm42536, Dhx15, 9230114K14Rik, Tbc1d19, Slain2, Gm42673
